Parietal epithelial cell(PEC), Kidney
Mus musculus, CellMarker 2.0

Cell Ontology: CL:0000066
Papers: Graft immaturity and safety concerns in transplanted human kidney organoids. Experimental & molecular medicine 2019 (PMID 31776328)
Tissue: Kidney
Condition: normal

Marker genes (1):
- Claudin-1: experiment (PMID 31776328)
